African swine fever virus Pretoriuskop/96/5/pr5: curated Gene Ontology annotations
Source: UniProt-GOA
Evidence codes: ISS sequence or structural similarity

host cell cytoplasm (cellular component, GO:0030430)
- p27 (Inhibitor of apoptosis protein): located in, ISS
